Organism: Homo sapiens
Source: Probes & Drugs

Targets (4):
- PADI1 (peptidyl arginine deiminase 1): biochemical pActivity 5.64
- PADI2 (peptidyl arginine deiminase 2): biochemical pActivity 5.81
- PADI3 (peptidyl arginine deiminase 3): biochemical pActivity 6.41
- PADI4 (peptidyl arginine deiminase 4): biochemical pActivity 6.25

Compound: ML325 Analog
